GO term: mitochondrial ribosomal large subunit rRNA binding
Species: Saccharomyces cerevisiae S288C
Database: Gene Ontology annotations
Description: Binding to a mitochondrial large ribosomal subunit RNA (LSU rRNA).
Identifier: GO:1990400
Synonyms: mitochondrial LSU rRNA binding
Parent terms: is a large ribosomal subunit rRNA binding
Aspect: molecular function
Evidence codes: IDA direct assay

Genes annotated directly (1):
- MRH4 (ATP-dependent RNA helicase): enables, IDA (has input 21S_RRNA) PMID:24206665
